# AFF4

Organism: Homo sapiens
Source: Harmonizome dataset Pathway Commons Protein-Protein Interactions
Set type: interacting protein
Association: protein-protein associations from low-throughput or high-throughput protein-protein interaction data
Measurement: association by data aggregation

AF4/FMR2 family, member 4. The protein encoded by this gene belongs to the AF4 family of transcription factors involved in leukemia. It is a component of the positive transcription elongation factor b (P-TEFb) complex. A chromosomal translocation involving this gene and MLL gene on chromosome 11 is found in infant acute lymphoblastic leukemia with ins(5;11)(q31;q31q23). [provided by RefSeq, Oct 2011] (NCBI Entrez Gene Database, 27125)

Genes (346):
AAK1 ABL2 ACIN1 ACOX3 ACTB ACTN4 ACVR1 ACVR1B ACVR2B ADAM28 ADCK1 ADK AFF1 AFF2 AFF3 AHCTF1 AHCYL1 AHCYL2 AIP ALDOA ALPK3 ANAPC1 ANAPC2 ANAPC5 ANAPC7
ANP32A ANXA2 AP2A1 AP2B1 AP2M1 ARAF ATAD3B ATF2 ATP5F1A ATP5F1B ATP5F1C AURKA AURKB AZI2 BAG2 BMP2K BMPR1A BRAF BRD3 BRD4 BTK C2CD5 CAD CAMK2B CAMK2D
CAMK2G CAMKK2 CCAR1 CCNC CCNH CCNT1 CCNT2 CDC23 CDC37 CDK1 CDK12 CDK13 CDK15 CDK19 CDK2 CDK5 CDK7 CDK8 CDK9 CHD9 CLK1 CMSS1 COQ8A COXFA4 CSK
CSNK1A1 CSNK1D CSNK1E CSNK1G3 CSNK2A1 CSNK2A2 CSNK2B DCAF16 DCD DCK DCTPP1 DDB1 DDR1 DDX20 DDX21 DDX31 DDX39B DDX3X DDX50 DDX52 DNAJA1 DNALI1 DNM2 DOK1 DOK2
DOT1L DYRK1A EAF1 EAF2 EEF1A1 EIF2AK1 EIF2AK4 EIF3J EIF4A1 ELL ELL2 ELL3 EPHB1 EPHB2 EPHB4 FBL FBN2 FBXO3 FER FGFR1 FGFR4 FKBP5 FRYL FYN G3BP1
GAK GAPVD1 GCN1 GFPT1 GPN3 GRAMD1A GRK5 GSK3A GSK3B HCFC1 HCK HDAC6 HECW2 HEXIM1 HEXIM2 HIPK1 HNRNPH3 HNRNPM HNRNPU HRNR HSP90AA1 HSP90AB1 HSPA1L HSPA9 HSPD1
INPPL1 IPO4 JAK1 JAK2 JUP KANSL3 KIT KMT2A KPNA2 KPNA4 LARP7 LIMK1 LIMK2 LMNA LSM14A LUC7L3 LYN MAP2K2 MAP3K11 MAP3K2 MAP3K3 MAP3K4 MAP4K2 MAP4K5 MAPK1
MAPK14 MAPK3 MAPK6 MAPK9 MARK1 MARK2 MARK3 MARK4 MED1 MED10 MED11 MED12 MED13 MED13L MED14 MED15 MED16 MED17 MED18 MED19 MED20 MED21 MED22 MED23 MED24
MED25 MED26 MED27 MED28 MED29 MED30 MED31 MED4 MED6 MED7 MED8 MED9 MELK MEPCE MLLT1 MLLT3 MNAT1 MYBBP1A NAP1L4 NCK2 NEK11 NEK9 NLK NOC4L NOL8
NOLC1 NONO NOP56 NOP58 NPM1 NPM3 NQO2 NTRK1 NUMA1 P3H1 P4HB PAK4 PDE4A PDHA1 PDPK1 PIP4K2C PKMYT1 PKN1 PKN3 PLK4 PNN POLR2A POLR2B POLR2C POLR2D
POLR2E POLR2F POLR2G POLR2H POLR2I POLR2J POLR2K POLR2L PPIG PPM1G PRKAA1 PRKAB1 PRKAB2 PRKCA PRKCB PRKCD PRKCQ PRKD2 PRKDC PRP4K PTBP1 PTK2 PTK2B PTPN18 RANGAP1
RBM39 RECQL5 RIPK2 RNPS1 RPAP2 RPS6KA1 RPS6KA2 RPS6KA3 RSL1D1 RUVBL1 SACK1A SEC16A SHC1 SIAH1 SIK2 SIK3 SIRT1 SLK SMC4 SMN2 SNRPD1 SPEG SPP1 SRC SRRM2
SRSF3 SSB STIP1 STK16 SYK TAF6 TANK TAOK1 TAOK3 TARDBP TBK1 TBKBP1 TBP TCOF1 TEC TESK2 TGFBR1 TMEM94 TMLHE TMPO TMX1 TNFRSF14 TNIK TNK1 TNK2
TRAF2 TRAP1 TSLIG3A TTN TUBA1B TYK2 U2SURP UBB UBC UBE2O UBR5 UBTF ULK3 USP11 WEE1 YES1 ZBTB9 ZCCHC10 ZFP91 ZNF281 ZNF579

Link: http://www.ncbi.nlm.nih.gov/gene/27125
